# Elevated expression in Testicular Germ Cell Tumor (TCGA) (cancer)

Organism: Homo sapiens
Source: Human Protein Atlas

Genes (715):
- AC008162.2: (cancer enhanced, 1.7 pTPM)
- ACOXL: (cancer enhanced, 10.0 pTPM)
- ACVR2B: (cancer enhanced, 10.4 pTPM)
- ADAMTS19: (cancer enhanced, 1.6 pTPM)
- ADD2: (group enriched, 40.2 pTPM)
- AEN: (cancer enhanced, 110.5 pTPM)
- AFP: (group enriched, 87.9 pTPM)
- AGAP6 (ArfGAP with GTPase domain, ankyrin repeat and PH domain 6): (cancer enhanced, 6.6 pTPM)
- AICDA: (cancer enhanced, 2.0 pTPM)
- AIPL1: (cancer enriched, 3.2 pTPM)
- AIRE: (cancer enriched, 4.0 pTPM)
- AK4: (cancer enhanced, 105.2 pTPM)
- AK5: (group enriched, 33.2 pTPM)
- AKAP12: (cancer enhanced, 70.8 pTPM)
- AKAP3: (cancer enriched, 12.8 pTPM)
- ALG1L2: (cancer enhanced, 1.3 pTPM)
- ALPG: (cancer enhanced, 100.0 pTPM)
- ALPL: (cancer enriched, 292.8 pTPM)
- ALX4: (cancer enhanced, 2.9 pTPM)
- AMDHD1: (cancer enhanced, 319.7 pTPM)
- AMHR2: (cancer enhanced, 3.2 pTPM)
- ANGPTL6: (group enriched, 4.6 pTPM)
- ANHX: (cancer enriched, 9.9 pTPM)
- ANKRD2: (group enriched, 9.6 pTPM)
- ANKRD55: (cancer enriched, 2.4 pTPM)
- ANKRD7: (cancer enhanced, 3.3 pTPM)
- ANO2: (cancer enhanced, 8.7 pTPM)
- AOC2: (cancer enhanced, 5.4 pTPM)
- ARGFX: (cancer enhanced, 2.8 pTPM)
- ARHGAP28: (cancer enhanced, 14.0 pTPM)
- ARID3B: (cancer enriched, 38.6 pTPM)
- ART5: (group enriched, 10.9 pTPM)
- ASIC3: (group enriched, 13.7 pTPM)
- ATAD3B: (cancer enhanced, 48.5 pTPM)
- ATG9B: (cancer enhanced, 6.0 pTPM)
- ATP11C: (cancer enhanced, 40.0 pTPM)
- ATP12A: (cancer enhanced, 18.5 pTPM)
- ATRNL1: (cancer enhanced, 5.4 pTPM)
- B3GAT2: (group enriched, 3.6 pTPM)
- BCAT1: (cancer enhanced, 61.5 pTPM)
- BEND3: (cancer enriched, 17.8 pTPM)
- BEND4: (group enriched, 8.3 pTPM)
- BICD1: (cancer enhanced, 80.6 pTPM)
- BNC1: (group enriched, 15.5 pTPM)
- BRDT: (cancer enriched, 22.4 pTPM)
- BRWD3: (cancer enhanced, 12.4 pTPM)
- BTLA: (cancer enhanced, 2.8 pTPM)
- C13orf42: (cancer enriched, 1.9 pTPM)
- C14orf39: (cancer enhanced, 1.1 pTPM)
- C19orf84: (cancer enhanced, 5.9 pTPM)
- C19orf85: (cancer enriched, 63.0 pTPM)
- C1QTNF4: (group enriched, 3.0 pTPM)
- C2CD3: (cancer enhanced, 122.8 pTPM)
- C2CD4C (C2 calcium dependent domain containing 4C): (cancer enhanced, 11.2 pTPM)
- C2CD5: (cancer enhanced, 88.5 pTPM)
- C4orf51: (group enriched, 2.4 pTPM)
- C5orf58: (cancer enhanced, 9.7 pTPM)
- C6orf163: (cancer enhanced, 2.8 pTPM)
- CABYR: (cancer enhanced, 34.0 pTPM)
- CACNA1B: (cancer enhanced, 4.5 pTPM)
- CACNA1G: (cancer enhanced, 3.8 pTPM)
- CACNA2D2 (calcium voltage-gated channel auxiliary subunit alpha2delta 2): (cancer enhanced, 25.5 pTPM)
- CALB1: (cancer enhanced, 156.8 pTPM)
- CAMKV: (group enriched, 9.7 pTPM)
- CAMP: (cancer enhanced, 14.7 pTPM)
- CASTOR2: (cancer enhanced, 33.3 pTPM)
- CATSPERT: (cancer enhanced, 3.6 pTPM)
- CBLN1 (cerebellin 1 precursor): (group enriched, 8.0 pTPM)
- CBX2: (cancer enhanced, 39.2 pTPM)
- CCDC141: (cancer enhanced, 1.7 pTPM)
- CCDC163 (CCDC163 homolog): (cancer enhanced, 3.3 pTPM)
- CCDC172: (cancer enriched, 1.2 pTPM)
- CCDC77: (cancer enhanced, 28.4 pTPM)
- CCDC81: (cancer enhanced, 2.2 pTPM)
- CCKBR: (cancer enriched, 26.7 pTPM)
- CCL19: (cancer enhanced, 217.9 pTPM)
- CCL26: (group enriched, 30.5 pTPM)
- CCND2: (cancer enhanced, 76.6 pTPM)
- CDC25A: (cancer enhanced, 31.9 pTPM)
- CDH8: (cancer enhanced, 3.4 pTPM)
- CECR2: (cancer enriched, 16.7 pTPM)
- CENPA: (cancer enhanced, 32.3 pTPM)
- CEP85L: (cancer enhanced, 6.3 pTPM)
- CER1: (cancer enriched, 25.8 pTPM)
- CFAP95: (cancer enhanced, 8.1 pTPM)
- CFP: (cancer enhanced, 6.3 pTPM)
- CGA: (cancer enhanced, 61.1 pTPM)
- CGB3: (group enriched, 21.4 pTPM)
- CGB5: (cancer enhanced, 39.5 pTPM)
- CGB8: (group enriched, 37.7 pTPM)
- CHIT1: (cancer enhanced, 132.8 pTPM)
- CHRNA3: (cancer enhanced, 3.4 pTPM)
- CHRNB3: (cancer enriched, 1.3 pTPM)
- CHRNB4: (cancer enhanced, 6.7 pTPM)
- CHST8: (group enriched, 6.6 pTPM)
- CIBAR1 (CBY1 interacting BAR domain containing 1): (cancer enhanced, 144.3 pTPM)
- CLDN19: (cancer enhanced, 7.2 pTPM)
- CLDN6: (group enriched, 231.0 pTPM)
- CLEC2L: (cancer enhanced, 6.3 pTPM)
- CLEC4C: (cancer enhanced, 1.2 pTPM)
- CLEC4D: (cancer enriched, 26.6 pTPM)
- CLEC4E: (cancer enhanced, 20.2 pTPM)
- CLEC6A: (cancer enriched, 1.8 pTPM)
- CLEC9A: (cancer enhanced, 4.4 pTPM)
- CMTM2 (CKLF like MARVEL transmembrane domain containing 2): (cancer enhanced, 1.8 pTPM)
- CNMD: (group enriched, 8.9 pTPM)
- CNR2: (cancer enriched, 4.0 pTPM)
- CNTFR: (group enriched, 13.7 pTPM)
- COL26A1: (group enriched, 25.1 pTPM)
- COL2A1: (group enriched, 22.7 pTPM)
- COL6A6: (cancer enhanced, 1.5 pTPM)
- COX8C: (group enriched, 4.3 pTPM)
- CPEB1: (cancer enriched, 61.5 pTPM)
- CPNE9: (cancer enriched, 3.8 pTPM)
- CRHBP: (group enriched, 4.9 pTPM)
- CRIPTO: (group enriched, 107.1 pTPM)
- CRMP1: (group enriched, 35.1 pTPM)
- CRYBA4: (group enriched, 1.3 pTPM)
- CRYBB1: (group enriched, 4.7 pTPM)
- CRYGB: (group enriched, 1.1 pTPM)
- CRYGD: (cancer enriched, 10.1 pTPM)
- CSH1: (cancer enriched, 13.0 pTPM)
- CSH2: (cancer enriched, 3.2 pTPM)
- CSMD1: (cancer enhanced, 1.7 pTPM)
- CST9L: (group enriched, 1.1 pTPM)
- CTH: (group enriched, 12.8 pTPM)
- CYP26A1: (cancer enhanced, 3.7 pTPM)
- CYP2F1 (cytochrome P450 family 2 subfamily F member 1): (cancer enhanced, 2.9 pTPM)
- DAZL: (cancer enriched, 24.7 pTPM)
- DCAF4L1: (cancer enriched, 12.4 pTPM)
- DCAF4L2: (cancer enriched, 30.3 pTPM)
- DCLK3: (cancer enriched, 1.9 pTPM)
- DDIT4L: (cancer enhanced, 32.1 pTPM)
- DDX11: (cancer enhanced, 180.6 pTPM)
- DDX4: (cancer enriched, 7.8 pTPM)
- DDX43: (cancer enriched, 20.1 pTPM)
- DDX53: (cancer enriched, 1.5 pTPM)
- DEFB119: (cancer enriched, 8.8 pTPM)
- DEFB123: (cancer enriched, 7.1 pTPM)
- DEFB124: (cancer enriched, 9.5 pTPM)
- DENND2C: (group enriched, 2.9 pTPM)
- DIO3: (cancer enhanced, 8.4 pTPM)
- DISP3: (cancer enhanced, 4.1 pTPM)
- DKKL1: (cancer enhanced, 8.4 pTPM)
- DLGAP3 (DLG associated protein 3): (cancer enhanced, 9.6 pTPM)
- DLK1 (delta like non-canonical Notch ligand 1): (cancer enhanced, 125.9 pTPM)
- DMC1: (cancer enhanced, 6.2 pTPM)
- DMD: (group enriched, 55.9 pTPM)
- DMRT1: (cancer enriched, 11.5 pTPM)
- DMRTB1: (cancer enriched, 2.4 pTPM)
- DND1: (cancer enriched, 27.8 pTPM)
- DNMT3B: (cancer enriched, 242.5 pTPM)
- DNMT3L: (cancer enriched, 101.9 pTPM)
- DPEP3: (group enriched, 9.1 pTPM)
- DPF1: (group enriched, 14.4 pTPM)
- DPPA2: (cancer enriched, 44.1 pTPM)
- DPPA3: (cancer enriched, 594.6 pTPM)
- DPPA4: (cancer enriched, 123.4 pTPM)
- DPPA5: (cancer enriched, 539.7 pTPM)
- DPRX: (group enriched, 2.6 pTPM)
- DPYSL5: (group enriched, 18.2 pTPM)
- DRAXIN (dorsal inhibitory axon guidance protein): (cancer enhanced, 5.2 pTPM)
- EGFLAM: (cancer enhanced, 26.1 pTPM)
- EID3: (cancer enhanced, 8.1 pTPM)
- ELAVL2: (cancer enhanced, 17.0 pTPM)
- ELOVL3: (group enriched, 15.8 pTPM)
- ELOVL6: (cancer enhanced, 31.1 pTPM)
- ENSG00000196826: (cancer enhanced, 1.6 pTPM)
- ENSG00000248235: (cancer enhanced, 4.7 pTPM)
- ENSG00000258417: (cancer enriched, 2.7 pTPM)
- ENSG00000261717: (cancer enhanced, 6.9 pTPM)
- ENSG00000266953: (cancer enhanced, 6.6 pTPM)
- ENSG00000272772: (cancer enhanced, 2.5 pTPM)
- ENSG00000283809: (cancer enhanced, 181.4 pTPM)
- ENSG00000285625: (cancer enhanced, 26.7 pTPM)
- EOMES: (cancer enhanced, 13.6 pTPM)
- EPHA8: (cancer enhanced, 1.4 pTPM)
- EPPIN: (cancer enhanced, 3.1 pTPM)
- ERAS: (group enriched, 1.4 pTPM)
- ERCC6L: (cancer enhanced, 15.7 pTPM)
- ERVH48-1: (cancer enriched, 134.1 pTPM)
- ERVW-1: (cancer enriched, 61.7 pTPM)
- ESPL1: (cancer enhanced, 16.8 pTPM)
- ESX1: (cancer enriched, 1.3 pTPM)
- ETV4: (cancer enhanced, 202.6 pTPM)
- EVX1: (cancer enhanced, 4.9 pTPM)
- EZHIP: (cancer enriched, 18.7 pTPM)
- FAM124A: (cancer enhanced, 11.7 pTPM)
- FAM124B: (cancer enriched, 15.4 pTPM)
- FAM133A: (cancer enhanced, 3.5 pTPM)
- FAM151A: (cancer enhanced, 15.3 pTPM)
- FAM162B (family with sequence similarity 162 member B): (cancer enriched, 47.6 pTPM)
- FAM184A: (cancer enhanced, 12.7 pTPM)
- FAM236A: (cancer enriched, 3.0 pTPM)
- FAM9B: (cancer enhanced, 1.6 pTPM)
- FAM9C (family with sequence similarity 9 member C): (cancer enriched, 21.0 pTPM)
- FATE1: (group enriched, 9.3 pTPM)
- FBLN5: (cancer enhanced, 106.8 pTPM)
- FBN3: (cancer enhanced, 16.9 pTPM)
- FBXO36: (cancer enhanced, 20.6 pTPM)
- FCRL3 (Fc receptor like 3): (cancer enhanced, 2.3 pTPM)
- FGD1: (cancer enhanced, 33.1 pTPM)
- FGD4: (cancer enhanced, 35.3 pTPM)
- FGF17: (group enriched, 15.7 pTPM)
- FGF4: (cancer enriched, 19.8 pTPM)
- FGF8: (group enriched, 7.7 pTPM)
- FIGNL2: (cancer enhanced, 5.3 pTPM)
- FKBP6: (cancer enhanced, 1.7 pTPM)
- FMN2: (group enriched, 10.2 pTPM)
- FNDC5: (group enriched, 17.9 pTPM)
- FOXD3: (group enriched, 4.6 pTPM)
- FOXE3: (group enriched, 2.8 pTPM)
- FOXH1: (group enriched, 73.4 pTPM)
- FOXI3: (cancer enriched, 16.6 pTPM)
- FOXR1: (cancer enriched, 3.1 pTPM)
- FRAT2: (cancer enriched, 107.5 pTPM)
- FSD1: (cancer enhanced, 20.3 pTPM)
- FTHL17: (cancer enhanced, 3.9 pTPM)
- FZD5: (cancer enhanced, 39.5 pTPM)
- GABRA3: (cancer enriched, 26.5 pTPM)
- GABRA5: (group enriched, 2.3 pTPM)
- GABRG2: (cancer enhanced, 15.4 pTPM)
- GABRQ: (cancer enhanced, 9.3 pTPM)
- GAD2: (group enriched, 1.2 pTPM)
- GAL: (cancer enhanced, 54.2 pTPM)
- GALNT8: (cancer enhanced, 14.7 pTPM)
- GARIN1B: (cancer enriched, 8.6 pTPM)
- GATA4: (cancer enhanced, 15.7 pTPM)
- GBX2: (group enriched, 10.6 pTPM)
- GDF3 (growth differentiation factor 3): (cancer enriched, 611.7 pTPM)
- GDPD4: (cancer enriched, 2.1 pTPM)
- GFY: (cancer enhanced, 1.6 pTPM)
- GIP: (cancer enriched, 116.4 pTPM)
- GJA10: (cancer enriched, 1.7 pTPM)
- GJC1: (cancer enhanced, 27.9 pTPM)
- GLDC: (cancer enhanced, 198.0 pTPM)
- GLI1: (cancer enhanced, 15.7 pTPM)
- GLI2: (cancer enhanced, 8.1 pTPM)
- GLT1D1: (group enriched, 4.5 pTPM)
- GNB3: (group enriched, 8.9 pTPM)
- GNRH2: (cancer enhanced, 7.2 pTPM)
- GP1BA: (cancer enhanced, 4.6 pTPM)
- GP1BB: (cancer enhanced, 4.9 pTPM)
- GPC2: (cancer enhanced, 8.7 pTPM)
- GPHA2: (cancer enriched, 31.2 pTPM)
- GPR19: (cancer enhanced, 12.8 pTPM)
- GPR50: (cancer enhanced, 1.8 pTPM)
- GRM2: (cancer enriched, 1.4 pTPM)
- GRM4: (cancer enhanced, 7.5 pTPM)
- GSG1 (germ cell associated 1): (group enriched, 8.5 pTPM)
- GSTA3: (cancer enhanced, 3.2 pTPM)
- GTSF1: (cancer enriched, 85.9 pTPM)
- GUCA1A: (cancer enriched, 7.8 pTPM)
- H3Y1: (group enriched, 1.6 pTPM)
- HAND1: (cancer enhanced, 5.2 pTPM)
- HAPSTR2: (cancer enhanced, 1.2 pTPM)
- HBE1: (cancer enhanced, 3.3 pTPM)
- HCN4: (cancer enriched, 5.1 pTPM)
- HDC: (group enriched, 3.0 pTPM)
- HDGFL1: (cancer enriched, 33.0 pTPM)
- HELLS: (cancer enhanced, 64.1 pTPM)
- HERC5: (cancer enriched, 67.4 pTPM)
- HES3: (cancer enriched, 1.7 pTPM)
- HESX1: (cancer enriched, 15.2 pTPM)
- HFM1 (helicase for meiosis 1): (cancer enhanced, 1.7 pTPM)
- HIC2: (cancer enriched, 30.6 pTPM)
- HMGA1: (cancer enhanced, 1790.4 pTPM)
- HORMAD1: (cancer enhanced, 12.7 pTPM)
- HOXB1: (cancer enriched, 6.7 pTPM)
- HSD3B2 (hydroxy-delta-5-steroid dehydrogenase, 3 beta- and steroid delta-isomerase 2): (cancer enhanced, 1.0 pTPM)
- HTR1B: (cancer enhanced, 1.2 pTPM)
- HTR2C: (cancer enhanced, 1.6 pTPM)
- HTR7: (group enriched, 1.5 pTPM)
- HYAL4: (cancer enriched, 15.8 pTPM)
- IGDCC3: (group enriched, 10.7 pTPM)
- IGF2BP1: (cancer enriched, 58.1 pTPM)
- IGHD3-16: (cancer enhanced, 3.5 pTPM)
- IGHD3-3: (cancer enriched, 1.9 pTPM)
- IGHM (immunoglobulin heavy constant mu): (cancer enhanced, 760.7 pTPM)
- IGHV1-24: (cancer enhanced, 223.7 pTPM)
- IGHV5-51: (cancer enhanced, 147.8 pTPM)
- IGHV7-4-1: (cancer enhanced, 83.5 pTPM)
- IGHV7-81: (cancer enhanced, 57.5 pTPM)
- IGKJ4: (cancer enhanced, 5258.9 pTPM)
- IGKV1D-8: (cancer enriched, 10.6 pTPM)
- IGKV4-1: (cancer enhanced, 2591.6 pTPM)
- IGKV5-2: (cancer enhanced, 22.0 pTPM)
- IGLON5: (cancer enhanced, 21.5 pTPM)
- IGSF5: (cancer enhanced, 4.3 pTPM)
- IGSF6: (cancer enhanced, 7.3 pTPM)
- IL12B: (cancer enriched, 5.8 pTPM)
- INA: (group enriched, 29.3 pTPM)
- INPP5F: (cancer enhanced, 71.7 pTPM)
- INSL3: (cancer enriched, 79.1 pTPM)
- IRX1: (group enriched, 22.3 pTPM)
- IRX4: (group enriched, 10.9 pTPM)
- ITGA2B (integrin subunit alpha 2b): (cancer enhanced, 6.6 pTPM)
- ITLN2: (group enriched, 7.0 pTPM)
- JARID2: (cancer enhanced, 58.1 pTPM)
- KANK3: (cancer enhanced, 15.7 pTPM)
- KASH5: (cancer enhanced, 1.7 pTPM)
- KCNA2: (group enriched, 3.0 pTPM)
- KCNA6: (group enriched, 3.3 pTPM)
- KCNG3: (cancer enhanced, 1.6 pTPM)
- KCNJ6: (cancer enhanced, 1.8 pTPM)
- KCNK10: (cancer enhanced, 2.4 pTPM)
- KCNK12: (cancer enriched, 1.9 pTPM)
- KCNK13: (cancer enhanced, 8.4 pTPM)
- KCNN1: (cancer enhanced, 7.9 pTPM)
- KCNV2: (cancer enriched, 9.5 pTPM)
- KEL: (cancer enhanced, 4.3 pTPM)
- KERA: (cancer enhanced, 1.3 pTPM)
- KHDC1L: (cancer enriched, 201.4 pTPM)
- KHDC3L: (cancer enriched, 391.7 pTPM)
- KIF17: (cancer enriched, 3.4 pTPM)
- KIF26A: (group enriched, 22.4 pTPM)
- KIF5A: (group enriched, 23.8 pTPM)
- KLF17: (cancer enriched, 7.3 pTPM)
- KLRG2: (cancer enriched, 60.8 pTPM)
- KNL1: (cancer enhanced, 7.0 pTPM)
- KRTAP20-4: (cancer enhanced, 1.0 pTPM)
- L1TD1: (cancer enriched, 201.1 pTPM)
- LANCL2: (group enriched, 21.6 pTPM)
- LEFTY2 (left-right determination factor 2): (cancer enriched, 83.6 pTPM)
- LELP1: (cancer enriched, 1.4 pTPM)
- LGALS2: (group enriched, 46.3 pTPM)
- LGI1: (group enriched, 2.3 pTPM)
- LHFPL4: (group enriched, 8.9 pTPM)
- LHX1: (cancer enhanced, 1.9 pTPM)
- LIM2: (cancer enriched, 30.9 pTPM)
- LIN28A: (cancer enriched, 334.1 pTPM)
- LIN28B (lin-28 RNA binding posttranscriptional regulator B): (cancer enriched, 21.7 pTPM)
- LMNTD1: (cancer enhanced, 4.1 pTPM)
- LMX1A: (cancer enhanced, 1.0 pTPM)
- LOC128031834: (cancer enhanced, 12.2 pTPM)
- LOXHD1: (group enriched, 1.9 pTPM)
- LRFN5: (group enriched, 2.2 pTPM)
- LRRC4B: (group enriched, 16.7 pTPM)
- LRRC69: (cancer enhanced, 3.7 pTPM)
- LUZP4: (cancer enriched, 22.4 pTPM)
- LY6H: (group enriched, 8.3 pTPM)
- M1AP: (cancer enhanced, 6.2 pTPM)
- MAEL: (cancer enhanced, 10.4 pTPM)
- MAFA: (cancer enhanced, 2.5 pTPM)
- MAGEB1: (cancer enriched, 13.1 pTPM)
- MAGEB16: (cancer enhanced, 2.0 pTPM)
- MAGEB17: (group enriched, 4.6 pTPM)
- MAGEB2: (cancer enriched, 49.8 pTPM)
- MAGEB6 (MAGE family member B6): (cancer enhanced, 1.0 pTPM)
- MAGEC1: (group enriched, 5.5 pTPM)
- MAGEC3: (cancer enhanced, 1.5 pTPM)
- MAGEL2: (cancer enhanced, 5.8 pTPM)
- MAP4K1: (cancer enriched, 14.8 pTPM)
- MBD3L2: (cancer enriched, 1.3 pTPM)
- MDGA2: (cancer enhanced, 1.0 pTPM)
- MDN1: (cancer enhanced, 8.8 pTPM)
- MEI4: (cancer enhanced, 1.9 pTPM)
- MEIOB: (group enriched, 7.5 pTPM)
- MEST: (cancer enhanced, 656.9 pTPM)
- MIXL1: (cancer enriched, 11.2 pTPM)
- MKRN1: (cancer enriched, 421.0 pTPM)
- MLN: (group enriched, 6.9 pTPM)
- MLNR: (cancer enriched, 2.7 pTPM)
- MMP25: (cancer enriched, 11.9 pTPM)
- MPC1L: (cancer enriched, 2.1 pTPM)
- MS4A4E (membrane spanning 4-domains A4E): (cancer enhanced, 84.4 pTPM)
- MSH2: (cancer enhanced, 90.4 pTPM)
- MSH6: (cancer enhanced, 117.7 pTPM)
- MT1H: (cancer enhanced, 537.5 pTPM)
- MYBL2: (cancer enriched, 478.7 pTPM)
- MYCN: (cancer enriched, 85.0 pTPM)
- MYH6: (cancer enriched, 2.9 pTPM)
- MYL7: (cancer enriched, 17.5 pTPM)
- MYMX: (group enriched, 4.5 pTPM)
- MYOG: (group enriched, 3.2 pTPM)
- MYOZ3: (cancer enhanced, 3.7 pTPM)
- NAA11: (group enriched, 4.0 pTPM)
- NAALAD2: (group enriched, 2.6 pTPM)
- NACAD (NAC alpha domain containing): (group enriched, 30.9 pTPM)
- NANOG: (cancer enriched, 293.6 pTPM)
- NANOGNB: (cancer enhanced, 2.3 pTPM)
- NANOGP8: (cancer enriched, 87.6 pTPM)
- NANOS3: (cancer enriched, 126.8 pTPM)
- NASP: (cancer enhanced, 386.3 pTPM)
- NDN: (cancer enhanced, 72.5 pTPM)
- NEFH (neurofilament heavy chain): (group enriched, 75.3 pTPM)
- NEK5: (cancer enhanced, 6.8 pTPM)
- NEUROG1: (cancer enriched, 1.8 pTPM)
- NFE2: (cancer enhanced, 8.5 pTPM)
- NGEF: (cancer enhanced, 58.2 pTPM)
- NHLH1: (group enriched, 1.4 pTPM)
- NKX1-2: (cancer enriched, 11.6 pTPM)
- NKX6-3 (NK6 homeobox 3): (group enriched, 3.4 pTPM)
- NLRP12: (cancer enriched, 4.4 pTPM)
- NLRP2: (cancer enhanced, 48.7 pTPM)
- NLRP4: (cancer enriched, 3.8 pTPM)
- NLRP7: (cancer enriched, 13.2 pTPM)
- NLRP9: (cancer enriched, 26.3 pTPM)
- NNAT: (group enriched, 106.5 pTPM)
- NODAL: (cancer enriched, 47.4 pTPM)
- NPAS1: (cancer enriched, 13.2 pTPM)
- NPFF: (cancer enriched, 14.0 pTPM)
- NPIPA2: (cancer enriched, 2.5 pTPM)
- NPPB: (cancer enhanced, 3.3 pTPM)
- NR5A1: (cancer enhanced, 4.8 pTPM)
- NR6A1: (cancer enriched, 44.3 pTPM)
- NRK: (cancer enhanced, 11.4 pTPM)
- NRN1L: (cancer enhanced, 11.1 pTPM)
- NRROS: (cancer enhanced, 19.2 pTPM)
- NTRK3: (group enriched, 9.5 pTPM)
- NUDT10: (group enriched, 13.8 pTPM)
- NUDT11: (cancer enhanced, 25.9 pTPM)
- OGN (osteoglycin): (cancer enhanced, 22.0 pTPM)
- OLAH: (cancer enriched, 8.3 pTPM)
- OOEP: (cancer enriched, 33.3 pTPM)
- OPTC: (cancer enriched, 2.0 pTPM)
- OR2B6: (cancer enhanced, 2.9 pTPM)
- OR3A2 (olfactory receptor family 3 subfamily A member 2): (cancer enhanced, 2.2 pTPM)
- OR7D4: (group enriched, 3.3 pTPM)
- OR7E24 (olfactory receptor family 7 subfamily E member 24): (cancer enriched, 3.0 pTPM)
- ORC1: (cancer enhanced, 22.0 pTPM)
- OTUD6A: (cancer enriched, 4.5 pTPM)
- OTX2: (cancer enriched, 32.5 pTPM)
- OXT: (cancer enriched, 16.4 pTPM)
- P2RX2: (cancer enhanced, 2.5 pTPM)
- PALM3: (cancer enhanced, 27.9 pTPM)
- PASD1: (cancer enhanced, 1.5 pTPM)
- PCED1B: (cancer enhanced, 39.3 pTPM)
- PCYT1B: (group enriched, 2.3 pTPM)
- PDCL2 (phosducin like 2): (cancer enhanced, 4.6 pTPM)
- PDE6G: (cancer enhanced, 25.0 pTPM)
- PDPN: (cancer enhanced, 288.4 pTPM)
- PDZD4: (group enriched, 17.3 pTPM)
- PEG3: (cancer enhanced, 16.6 pTPM)
- PHC1: (cancer enriched, 171.6 pTPM)
- PHF24: (cancer enhanced, 3.9 pTPM)
- PHF7: (cancer enhanced, 12.7 pTPM)
- PHTF2: (cancer enhanced, 44.5 pTPM)
- PIANP: (group enriched, 16.8 pTPM)
- PIF1: (cancer enhanced, 19.6 pTPM)
- PIM2 (Pim-2 proto-oncogene, serine/threonine kinase): (cancer enriched, 384.6 pTPM)
- PIWIL2: (cancer enriched, 10.3 pTPM)
- PKD1L1: (cancer enhanced, 5.1 pTPM)
- PLA2G2D: (cancer enriched, 47.8 pTPM)
- PLBD1: (cancer enhanced, 239.5 pTPM)
- PLPPR3: (group enriched, 11.6 pTPM)
- PNLDC1: (cancer enhanced, 4.3 pTPM)
- PNMA5: (cancer enhanced, 11.0 pTPM)
- POMC (proopiomelanocortin): (cancer enriched, 41.4 pTPM)
- POU5F1: (cancer enriched, 400.7 pTPM)
- PPM1N: (cancer enriched, 50.3 pTPM)
- PPP1R17: (group enriched, 1.1 pTPM)
- PPP1R2C: (cancer enriched, 2.3 pTPM)
- PPP4R3C: (cancer enhanced, 1.4 pTPM)
- PRDM14: (cancer enriched, 48.6 pTPM)
- PRKCG: (cancer enhanced, 3.7 pTPM)
- PRM1: (cancer enriched, 21.8 pTPM)
- PRM2: (cancer enriched, 26.5 pTPM)
- PRND (prion like protein doppel): (cancer enhanced, 4.6 pTPM)
- PROCA1: (cancer enhanced, 10.8 pTPM)
- PRODH: (cancer enriched, 31.2 pTPM)
- PROK1: (cancer enhanced, 7.7 pTPM)
- PRPH: (group enriched, 10.4 pTPM)
- PRR20G: (cancer enhanced, 3.1 pTPM)
- PRR23A: (cancer enriched, 1.7 pTPM)
- PRSS35 (serine protease 35): (group enriched, 7.4 pTPM)
- PRSS41: (cancer enhanced, 1.9 pTPM)
- PRTG: (cancer enhanced, 4.2 pTPM)
- PSKH2: (cancer enhanced, 1.4 pTPM)
- PTCH2: (cancer enhanced, 16.0 pTPM)
- PTGES3L-AARSD1: (cancer enhanced, 3.5 pTPM)
- PTPN5: (group enriched, 6.2 pTPM)
- PURG: (group enriched, 1.2 pTPM)
- PYY: (cancer enhanced, 43.6 pTPM)
- RAB15: (cancer enhanced, 158.1 pTPM)
- RAB39A: (cancer enhanced, 2.7 pTPM)
- RAB3B: (group enriched, 11.4 pTPM)
- RAD51 (RAD51 recombinase): (cancer enhanced, 47.0 pTPM)
- RADIL: (cancer enhanced, 3.1 pTPM)
- RASGRP2: (cancer enhanced, 25.3 pTPM)
- RASGRP4: (cancer enhanced, 3.7 pTPM)
- RASL10A (RAS like family 10 member A): (group enriched, 5.3 pTPM)
- RASL10B: (group enriched, 28.0 pTPM)
- RBFOX3: (cancer enhanced, 5.6 pTPM)
- RBM24: (cancer enhanced, 15.2 pTPM)
- RBM46: (cancer enriched, 4.8 pTPM)
- RBMXL2: (cancer enriched, 8.6 pTPM)
- RBMXL3: (cancer enriched, 2.0 pTPM)
- RBP2: (group enriched, 7.2 pTPM)
- RBPMS2: (cancer enhanced, 66.4 pTPM)
- RD3: (cancer enhanced, 1.1 pTPM)
- REC114: (cancer enriched, 1.6 pTPM)
- REDIC1: (cancer enriched, 1.3 pTPM)
- RESF1 (retroelement silencing factor 1): (cancer enhanced, 82.7 pTPM)
- RFLNA: (group enriched, 10.4 pTPM)
- RFPL3: (cancer enhanced, 2.5 pTPM)
- RFPL4A: (cancer enriched, 3.2 pTPM)
- RFPL4AL1 (ret finger protein like 4A like 1): (cancer enhanced, 1.4 pTPM)
- RFPL4B (ret finger protein like 4B): (cancer enhanced, 2.2 pTPM)
- RGS8: (cancer enhanced, 2.2 pTPM)
- RHOXF2B: (cancer enhanced, 7.4 pTPM)
- RIMKLB: (cancer enhanced, 56.9 pTPM)
- RNASE10: (cancer enhanced, 66.5 pTPM)
- RND2: (group enriched, 19.0 pTPM)
- RNF125: (cancer enhanced, 19.2 pTPM)
- RNF17: (cancer enriched, 11.8 pTPM)
- RPGRIP1: (cancer enriched, 3.3 pTPM)
- RPL10L: (cancer enriched, 10.8 pTPM)
- RPL39L: (cancer enhanced, 189.4 pTPM)
- RPRM: (group enriched, 45.9 pTPM)
- RPRML: (group enriched, 4.1 pTPM)
- RSKR: (cancer enhanced, 1.5 pTPM)
- RSPH10B: (group enriched, 2.6 pTPM)
- RSPH10B2: (cancer enhanced, 1.7 pTPM)
- RTL4: (group enriched, 2.2 pTPM)
- S100Z: (cancer enhanced, 3.1 pTPM)
- SALL4: (cancer enriched, 52.8 pTPM)
- SAP25: (cancer enhanced, 71.3 pTPM)
- SCARA5: (cancer enhanced, 6.0 pTPM)
- SCML2: (cancer enhanced, 7.3 pTPM)
- SEMA6A: (cancer enhanced, 81.3 pTPM)
- SERPINB9: (cancer enriched, 69.7 pTPM)
- SHPK: (cancer enhanced, 35.8 pTPM)
- SLAMF7: (cancer enhanced, 43.5 pTPM)
- SLC13A4: (cancer enriched, 4.6 pTPM)
- SLC16A10 (solute carrier family 16 member 10): (group enriched, 24.0 pTPM)
- SLC25A16 (solute carrier family 25 member 16): (cancer enhanced, 24.4 pTPM)
- SLC2A14: (cancer enriched, 25.9 pTPM)
- SLC2A3: (cancer enriched, 269.8 pTPM)
- SLC43A1: (cancer enhanced, 79.2 pTPM)
- SLC4A8 (solute carrier family 4 member 8): (group enriched, 11.8 pTPM)
- SLC5A5: (cancer enhanced, 5.1 pTPM)
- SLC5A7 (solute carrier family 5 member 7): (cancer enhanced, 1.5 pTPM)
- SLC66A3: (cancer enhanced, 144.5 pTPM)
- SLC7A3: (cancer enriched, 60.4 pTPM)
- SLCO1A2: (cancer enhanced, 25.5 pTPM)
- SMCP: (cancer enhanced, 1.3 pTPM)
- SMIM10L3: (cancer enhanced, 2.6 pTPM)
- SNAP91: (group enriched, 2.0 pTPM)
- SOAT2: (group enriched, 5.5 pTPM)
- SOCS4: (cancer enhanced, 27.2 pTPM)
- SOWAHD: (cancer enriched, 13.1 pTPM)
- SOX15: (cancer enhanced, 129.8 pTPM)
- SP8: (cancer enhanced, 12.1 pTPM)
- SPATA22 (spermatogenesis associated 22): (cancer enriched, 12.8 pTPM)
- SPATS1: (group enriched, 1.2 pTPM)
- SPIC (Spi-C transcription factor): (cancer enhanced, 1.9 pTPM)
- SPINK2: (cancer enhanced, 6.4 pTPM)
- SPMIP11: (cancer enriched, 1.6 pTPM)
- SPMIP5 (sperm microtubule inner protein 5): (cancer enhanced, 2.0 pTPM)
- SPMIP9: (cancer enriched, 3.7 pTPM)
- SPSB2 (splA/ryanodine receptor domain and SOCS box containing 2): (cancer enhanced, 114.3 pTPM)
- SPZ1: (group enriched, 1.6 pTPM)
- SRY: (cancer enhanced, 1.3 pTPM)
- STAR: (cancer enhanced, 7.5 pTPM)
- STK31: (cancer enhanced, 4.4 pTPM)
- SUN3: (cancer enhanced, 1.7 pTPM)
- SUSD2: (cancer enhanced, 160.9 pTPM)
- SUSD3: (group enriched, 41.3 pTPM)
- SYCP2L: (cancer enhanced, 2.8 pTPM)
- SYCP3: (cancer enriched, 29.3 pTPM)
- SYN3: (cancer enhanced, 22.8 pTPM)
- SYT2: (cancer enriched, 9.9 pTPM)
- TAFA4: (cancer enhanced, 1.3 pTPM)
- TBPL2: (cancer enriched, 39.6 pTPM)
- TBR1: (group enriched, 1.4 pTPM)
- TBX1: (cancer enhanced, 26.6 pTPM)
- TBX21: (cancer enhanced, 3.1 pTPM)
- TBXT (T-box transcription factor T): (cancer enriched, 9.8 pTPM)
- TCF15: (cancer enhanced, 4.4 pTPM)
- TCL1A: (cancer enriched, 189.5 pTPM)
- TCL1B (TCL1 family AKT coactivator B): (cancer enriched, 84.0 pTPM)
- TDRD10: (cancer enhanced, 7.5 pTPM)
- TDRD12: (cancer enriched, 20.0 pTPM)
- TEAD4: (cancer enriched, 179.4 pTPM)
- TENT5B: (cancer enhanced, 128.0 pTPM)
- TET1: (cancer enriched, 14.8 pTPM)
- TEX11: (cancer enhanced, 2.7 pTPM)
- TEX38: (cancer enhanced, 1.6 pTPM)
- TFAP2C: (cancer enhanced, 83.9 pTPM)
- TFCP2L1: (group enriched, 33.6 pTPM)
- TFDP3: (cancer enhanced, 1.4 pTPM)
- TIAM1: (cancer enhanced, 43.2 pTPM)
- TIFAB: (cancer enhanced, 2.0 pTPM)
- TKTL1: (cancer enriched, 93.1 pTPM)
- TLE7: (cancer enriched, 1.3 pTPM)
- TMEFF1 (transmembrane protein with EGF like and two follistatin like domains 1): (group enriched, 2.4 pTPM)
- TMEM132C: (group enriched, 7.9 pTPM)
- TMEM179: (cancer enhanced, 9.3 pTPM)
- TMEM31: (cancer enhanced, 2.7 pTPM)
- TNFRSF8: (cancer enriched, 11.6 pTPM)
- TNNI3: (group enriched, 20.5 pTPM)
- TNP1: (group enriched, 5.6 pTPM)
- TPRX1: (cancer enriched, 2.6 pTPM)
- TPTE (transmembrane phosphatase with tensin homology): (cancer enriched, 6.7 pTPM)
- TPTE2: (cancer enriched, 2.0 pTPM)
- TRAJ11: (cancer enhanced, 2.2 pTPM)
- TRAJ17: (cancer enriched, 4.1 pTPM)
- TRAJ18: (cancer enhanced, 2.4 pTPM)
- TRAJ20: (cancer enhanced, 1.7 pTPM)
- TRAJ21: (cancer enriched, 3.1 pTPM)
- TRAJ22: (cancer enhanced, 3.6 pTPM)
- TRAJ23 (T cell receptor alpha joining 23): (cancer enhanced, 1.7 pTPM)
- TRAJ31: (group enriched, 2.5 pTPM)
- TRAJ33: (group enriched, 2.0 pTPM)
- TRBJ2-4: (cancer enhanced, 5.0 pTPM)
- TRBJ2-5: (cancer enhanced, 5.8 pTPM)
- TRBV20OR9-2: (cancer enhanced, 1.5 pTPM)
- TRDV1: (cancer enhanced, 7.9 pTPM)
- TRDV3: (cancer enhanced, 1.3 pTPM)
- TRIM43: (cancer enhanced, 1.0 pTPM)
- TRIM43B: (cancer enhanced, 1.6 pTPM)
- TRIM6: (cancer enhanced, 19.4 pTPM)
- TRIM60: (cancer enriched, 9.5 pTPM)
- TRIM61: (cancer enhanced, 9.3 pTPM)
- TRIM71: (cancer enriched, 40.0 pTPM)
- TRIML2: (cancer enriched, 55.4 pTPM)
- TRO: (cancer enhanced, 25.1 pTPM)
- TRPM6: (cancer enhanced, 4.3 pTPM)
- TSACC: (cancer enhanced, 16.2 pTPM)
- TSGA10IP: (cancer enhanced, 1.4 pTPM)
- TSKS: (cancer enhanced, 3.8 pTPM)
- TSPY1 (testis specific protein Y-linked 1): (cancer enriched, 15.0 pTPM)
- TSPY10: (cancer enhanced, 1.2 pTPM)
- TSPY2: (cancer enriched, 11.2 pTPM)
- TSPY3: (cancer enriched, 6.0 pTPM)
- TSPY4: (cancer enriched, 86.5 pTPM)
- TSPY8: (cancer enriched, 2.5 pTPM)
- TSPY9: (cancer enriched, 18.7 pTPM)
- TSPYL6: (cancer enriched, 2.5 pTPM)
- TUBA3D: (cancer enhanced, 11.3 pTPM)
- TUBA3E: (cancer enhanced, 4.1 pTPM)
- TUBB4A: (group enriched, 150.6 pTPM)
- TUBB8: (cancer enriched, 4.4 pTPM)
- TUBB8B: (cancer enhanced, 4.7 pTPM)
- TULP1: (cancer enhanced, 1.0 pTPM)
- TULP2: (cancer enriched, 4.4 pTPM)
- TULP3: (cancer enhanced, 76.6 pTPM)
- TUNAR: (group enriched, 5.9 pTPM)
- UBAP2: (cancer enhanced, 92.5 pTPM)
- UGT3A2: (cancer enhanced, 7.0 pTPM)
- UNC13A: (group enriched, 2.3 pTPM)
- UNC45B: (group enriched, 1.9 pTPM)
- USP44: (group enriched, 6.3 pTPM)
- USP6 (ubiquitin specific peptidase 6): (cancer enriched, 3.2 pTPM)
- UTF1: (cancer enriched, 91.9 pTPM)
- UTS2R: (cancer enhanced, 2.4 pTPM)
- VASH2: (cancer enhanced, 11.6 pTPM)
- VCX2 (variable charge X-linked 2): (cancer enhanced, 1.6 pTPM)
- VENTX: (cancer enriched, 54.8 pTPM)
- VRTN: (cancer enriched, 30.0 pTPM)
- VSIG10: (cancer enhanced, 39.9 pTPM)
- VSX2 (visual system homeobox 2): (cancer enriched, 4.1 pTPM)
- WDHD1: (cancer enhanced, 30.5 pTPM)
- WDR62: (cancer enhanced, 24.3 pTPM)
- WFIKKN1: (cancer enhanced, 1.2 pTPM)
- WFIKKN2: (cancer enriched, 4.3 pTPM)
- WNK3: (cancer enhanced, 3.5 pTPM)
- WNT2B: (cancer enhanced, 14.7 pTPM)
- WNT3: (cancer enriched, 17.8 pTPM)
- WNT5B: (cancer enhanced, 46.2 pTPM)
- ZAN: (cancer enriched, 1.2 pTPM)
- ZBTB39 (zinc finger and BTB domain containing 39): (cancer enhanced, 14.9 pTPM)
- ZFP42: (cancer enriched, 121.8 pTPM)
- ZFP57: (cancer enriched, 15.0 pTPM)
- ZFR2: (group enriched, 7.9 pTPM)
- ZGRF1: (cancer enhanced, 6.4 pTPM)
- ZIC3: (cancer enriched, 8.9 pTPM)
- ZIK1 (zinc finger protein interacting with K protein 1): (cancer enhanced, 17.9 pTPM)
- ZNF100: (cancer enhanced, 12.5 pTPM)
- ZNF138: (cancer enhanced, 24.8 pTPM)
- ZNF157: (cancer enhanced, 1.9 pTPM)
- ZNF208: (cancer enhanced, 28.0 pTPM)
- ZNF229: (cancer enhanced, 5.5 pTPM)
- ZNF256: (cancer enhanced, 20.1 pTPM)
- ZNF257: (cancer enhanced, 5.4 pTPM)
- ZNF273: (cancer enriched, 7.6 pTPM)
- ZNF296: (cancer enhanced, 32.1 pTPM)
- ZNF418 (zinc finger protein 418): (cancer enhanced, 10.7 pTPM)
- ZNF423 (zinc finger protein 423): (cancer enhanced, 15.7 pTPM)
- ZNF483: (cancer enhanced, 11.6 pTPM)
- ZNF486: (cancer enhanced, 42.0 pTPM)
- ZNF490: (cancer enriched, 19.3 pTPM)
- ZNF492: (cancer enriched, 9.3 pTPM)
- ZNF534: (cancer enriched, 7.3 pTPM)
- ZNF560: (cancer enriched, 12.9 pTPM)
- ZNF571 (zinc finger protein 571): (cancer enhanced, 58.6 pTPM)
- ZNF578: (cancer enriched, 20.4 pTPM)
- ZNF589: (cancer enhanced, 36.1 pTPM)
- ZNF600: (cancer enhanced, 23.6 pTPM)
- ZNF610: (cancer enhanced, 15.8 pTPM)
- ZNF625: (cancer enhanced, 17.5 pTPM)
- ZNF675: (cancer enhanced, 37.3 pTPM)
- ZNF676: (cancer enriched, 15.8 pTPM)
- ZNF681: (cancer enhanced, 6.9 pTPM)
- ZNF682: (cancer enhanced, 30.7 pTPM)
- ZNF695: (cancer enhanced, 5.9 pTPM)
- ZNF705A: (group enriched, 1.1 pTPM)
- ZNF705D: (cancer enriched, 1.7 pTPM)
- ZNF716: (cancer enriched, 5.3 pTPM)
- ZNF722: (cancer enriched, 2.3 pTPM)
- ZNF723: (cancer enriched, 12.1 pTPM)
- ZNF727: (cancer enhanced, 6.9 pTPM)
- ZNF728: (cancer enriched, 9.0 pTPM)
- ZNF729: (cancer enriched, 14.5 pTPM)
- ZNF730: (cancer enhanced, 7.1 pTPM)
- ZNF732 (zinc finger protein 732): (cancer enriched, 5.4 pTPM)
- ZNF829: (cancer enhanced, 6.9 pTPM)
- ZNF878: (cancer enriched, 5.2 pTPM)
- ZNF90: (cancer enriched, 22.5 pTPM)
- ZNF93: (cancer enhanced, 31.2 pTPM)
- ZNF98: (cancer enhanced, 10.8 pTPM)
- ZNF99: (cancer enriched, 4.9 pTPM)
- ZSCAN10: (cancer enriched, 39.9 pTPM)
- ZYG11A: (cancer enriched, 19.8 pTPM)
